# nematode larval development (GO:0002119)

Organism: Caenorhabditis elegans
Source: WormEnrichr library GO Biological Process AutoRIF Predicted zscore
Set type: genes predicted for the term from their co-expression with genes already linked to it

Genes (200):
gpb-1, asd-2, klc-2, ZC190.4, unc-9, agr-1, gar-3, F26F12.3, tmc-2, camt-1, ncam-1, shn-1, aex-3, gfrl-1, qui-1, kin-2, K09F5.6, lrch-1, F32B5.7, zfp-1, ptp-1, rpy-1, unc-10, ddr-2, ceh-6,
unc-14, daf-19, unc-13, rig-3, plc-1, Y64G10A.7, ZK287.1, dsh-1, gbb-1, soc-2, syd-2, F57A8.1, jac-1, egl-19, pac-1, mapk-15, kin-29, tmc-1, lin-14, apl-1, W03G11.4, unc-2, F43B10.1, madd-2, F25F8.1,
fln-2, Y67D8C.9, inx-1, che-3, gid-2, mig-10, slo-1, vab-3, Y73F8A.5, nlg-1, unc-53, cpna-5, exc-7, rbf-1, T23F2.2, cfi-1, syg-2, unc-1, T13H5.1, efn-2, alg-1, C11E4.6, lgc-39, rgs-6, F33G12.6,
ldb-1, smp-1, C29H12.6, unc-6, unc-70, pef-1, spc-1, H11E01.3, syg-1, myrf-2, unc-41, ptr-5, dep-1, jip-1, ctbp-1, T28D6.4, egl-30, unc-103, spv-1, T14B1.1, mig-39, ftt-2, F54E4.3, miz-1, inx-5,
zfh-2, bam-2, cdh-1, sup-12, Y43F8C.3, unc-115, hlb-1, syd-9, W06H8.6, bug-1, lin-59, nhr-1, dip-2, F52G3.1, B0198.3, grk-1, clip-1, unc-73, dnbp-1, F11D5.1, F42C5.9, unc-16, rig-1, rhgf-1, unc-36,
mpz-1, dgk-1, syd-1, che-12, dlk-1, jph-1, rrc-1, ptp-3, unc-104, dys-1, abts-3, egl-44, tag-278, C02B10.3, lad-2, ccb-1, H10E21.5, hda-4, acy-3, olrn-1, zoo-1, magu-2, F28E10.1, unc-18, unc-44,
tax-6, plx-2, toca-1, unc-80, jmjd-3.1, clc-8, din-1, nrx-1, K05F1.6, tpa-1, nep-21, dyc-1, F10G8.8, C35E7.4, unc-79, apa-2, scd-1, hif-1, acy-1, sma-9, atgp-1, let-526, hlh-30, F10E7.9, attf-4,
sup-37, mig-15, unc-83, sad-1, gpa-7, rpm-1, unc-43, jnk-1, K02A6.3, nlr-1, R03H10.2, ttx-1, pitp-1, uig-1, ZK265.7, frm-3, Y54G2A.26, zag-1, fmil-1, M02E1.1, exc-5, lin-17, sem-4, cest-19, max-1
